GO term: positive regulation of myotome development
Species: Gallus gallus
Database: Gene Ontology annotations
Description: Any process that activates or increases the frequency, rate or extent of myotome development.
Identifier: GO:2000287
Parent terms: is a positive regulation of developmental process; is a regulation of myotome development
Regulates: positively regulates myotome development
Aspect: biological process
Evidence codes: IDA direct assay

Genes annotated directly (1):
- PITX2 (paired like homeodomain 2): involved in, IDA PMID:19850024
